Gene-disease associations from all sources, text mining included, DisGeNET
Organism: Homo sapiens

cellulitis superficial: TUBE1
central nervous system hemangioblastoma: VHL
cervical abnormality: POU4F1
cervical mass: MS4A1, PART1, KRT20, ORI6
charmed: CDK4, CCR5
child neglect behavior: MAOA
childhood acute myeloid leukemia/other myeloid malignancies: NRAS
childhood choroid plexus carcinoma: TP53
childhood infratentorial ependymoma: SEC61G
childhood malignant fibrous histiocytoma of bone: MDM2, MYC
childhood nasal type extranodal NK/T-cell lymphoma: KLRD1, ASRGL1
chromosome 11q duplication syndrome: CBL, ANG, TAP2
chronic gingivostomatitis: TP53
chronic glomerular disease: IGAN1, ALB, REN, TGFB1, VEGFA
chronic lyme disease: IL17A, IL23R
circulation problem: TLL1
clinical anxiety: CFP
colon (non-specific) polyp hyperplastic: CHAT
colon growth: GH1
combined type small cell lung cancer: EGFR, SCLC1, NOTCH1, RASSF1, RABGEF1
congenital lobulation of kidney: GDF11
congenital metabolic disorder: IDUA, OAT, RPS27, TTK, MPEG1
congenital muscle disorder: MTM1
congenital obstruction: CFTR
connective tissue hyperplasia: JAG1, HGF, NOTCH1
continuous electrocardiogram - paroxysmal supraventricular tachycardia: BMP2, TNNI3K, PRKAG2
contracture of elbow: BGN, ROM1
decreased absolute neurophile count (ANC): GFI1
delta^0^ Thalassemia: HBD, HBA1, HBA2
depression anxiety disorder: HARS1, HTR1A
despondency: HTR1A, TPH1
diabetes (mellitus) due to autoimmune process: IGF2, NEUROD1
diabetes (mellitus) due to immune mediated pancreatic islet beta-cell destruction: IGF2, NEUROD1
diarrhea persistent: SERPINA1
digestive problem: FMR1
displaced uterus: POR
dissection of coronary artery: PLXNA2
distal bile duct cancer: COX2, PTGS2, MTCO2P12
dmac: HLA-DRB1, RBM45, HLA-DMA, HLA-DMB
dopamine beta hydroxylase deficiency: DBH, ATOX1, CYB561, NPY, TH
